lateral semicircular canal development
Danio rerio, FishEnrichr library Phenotype GeneRIF Predicted zscore

Set type: genes predicted for the term from their co-expression with genes already linked to it

Genes (90):
- apela (apelin receptor early endogenous ligand)
- aqp3a (aquaporin 3a)
- asb11 (ankyrin repeat and SOCS box containing 11)
- aurka (aurora kinase A)
- bmp2b (bone morphogenetic protein 2b)
- brd2a (bromodomain containing 2a)
- cat (catalase)
- ccnd1 (cyclin D1)
- cd2ap (CD2 associated protein)
- cdc25b (cell division cycle 25B)
- cdc6 (cell division cycle 6 homolog (S. cerevisiae))
- cdh1 (cadherin 1, type 1, E-cadherin (epithelial))
- cdt1 (chromatin licensing and DNA replication factor 1)
- cfap298 (cilia and flagella associated protein 298)
- cfl1l (cofilin 1 (non-muscle), like)
- cldnb (claudin b)
- cnot8 (CCR4-NOT transcription complex, subunit 8)
- creb3l2 (cAMP responsive element binding protein 3 like 2)
- cxadr (CXADR cell adhesion molecule)
- cxcr4a (C-X-C motif chemokine receptor 4a)
- ddx39ab (DExD-box helicase 39Ab)
- dio1 (iodothyronine deiodinase 1)
- dkc1 (dyskerin pseudouridine synthase 1)
- dtl (denticleless E3 ubiquitin protein ligase adapter)
- dvl2 (dishevelled segment polarity protein 2)
- eepd1 (endonuclease/exonuclease/phosphatase family domain containing 1)
- elavl1a (ELAV like RNA binding protein 1a)
- epcam (epithelial cell adhesion molecule)
- eve1 (even-skipped-like1)
- ezh2 (enhancer of zeste 2 polycomb repressive complex 2 subunit)
- fbl (fibrillarin rRNA 2'-O-methyltransferase)
- fdx1 (ferredoxin 1)
- fgf10a (fibroblast growth factor 10a)
- fgf10b (fibroblast growth factor 10b)
- foxo1a (forkhead box O1 a)
- fzd7b (frizzled class receptor 7b)
- gdf3 (growth differentiation factor 3)
- gfi1aa (growth factor independent 1A transcription repressor a)
- her7 (hairy and enhancer of split related-7)
- hmgcs1 (3-hydroxy-3-methylglutaryl-CoA synthase 1 (soluble))
- id1 (inhibitor of DNA binding 1, HLH protein)
- ism1 (isthmin 1)
- itga6b (integrin subunit alpha 6b)
- itgb3a (integrin subunit beta 3a)
- jupa (junction plakoglobin a)
- kcng4b (potassium voltage-gated channel modifier subfamily G member 4b)
- kremen1 (kringle containing transmembrane protein 1)
- leg1.1 (liver-enriched gene 1, tandem duplicate 1)
- leg1.2 (liver-enriched gene 1, tandem duplicate 2)
- mapk14a (mitogen-activated protein kinase 14a)
- med27 (mediator complex subunit 27)
- myo6b (myosin VIb)
- nipblb (NIPBL cohesin loading factor b)
- nop10 (NOP10 ribonucleoprotein homolog (yeast))
- osbpl2b (oxysterol binding protein-like 2b)
- otol1a (otolin 1a)
- pax7a (paired box 7a)
- pcsk5a (proprotein convertase subtilisin/kexin type 5a)
- pkp2 (plakophilin 2)
- pnn (pinin, desmosome associated protein)
- pou5f3 (POU domain, class 5, transcription factor 3)
- prmt6 (protein arginine methyltransferase 6)
- rac1a (Rac family small GTPase 1a)
- rbm24a (RNA binding motif protein 24a)
- runx2b (RUNX family transcription factor 2b)
- ryk (receptor like tyrosine kinase)
- s100s (S100 calcium binding protein S)
- shbg (sex hormone-binding globulin)
- slc17a8 (solute carrier family 17 member 8)
- slc43a1a (solute carrier family 43 member 1a)
- snai1a (snail family zinc finger 1a)
- snu13b (SNU13 homolog, small nuclear ribonucleoprotein b (U4/U6.U5))
- snw1 (SNW domain containing 1)
- sox3 (SRY-box transcription factor 3)
- sp1 (sp1 transcription factor)
- spint1a (serine peptidase inhibitor, Kunitz type 1 a)
- st14a (ST14 transmembrane serine protease matriptase a)
- stm (starmaker)
- tbp (TATA box binding protein)
- tbx16 (T-box transcription factor 16)
- tjp3 (tight junction protein 3)
- tmc1 (transmembrane channel-like 1)
- tmc2a (transmembrane channel-like 2a)
- tmprss4a (transmembrane serine protease 4a)
- tp63 (tumor protein p63)
- ttpa (tocopherol (alpha) transfer protein)
- unga (uracil DNA glycosylase a)
- vgll4l (vestigial like 4 like)
- vox (ventral homeobox)
- vrtn (vertebrae development associated)
